# Scnm1

Organism: Mus musculus
Source: miEAA, NPInter mature

microRNAs (5):
mmu-miR-6240, mmu-miR-96-5p, mmu-miR-320-3p, mmu-miR-652-3p, mmu-miR-183-5p
